SNX17 (sorting nexin 17)
Homo sapiens, LncTarD

Positively regulated targets (1):
- IGF1 (insulin like growth factor 1): Gestational diabetes mellitus, ceRNA(miR-517a), cell proliferation(+); PMID 34270000
